DNA binding domain binding (GO:0050692)
Homo sapiens, miEAA, GO Annotations indirect mature

microRNAs (69):
hsa-miR-1-3p, hsa-miR-1277-5p, hsa-miR-128-3p, hsa-miR-130a-3p, hsa-miR-130b-3p, hsa-miR-138-5p, hsa-miR-148b-3p, hsa-miR-181a-5p, hsa-miR-190a-3p, hsa-miR-192-5p, hsa-miR-1976, hsa-miR-198, hsa-miR-20a-5p, hsa-miR-20b-5p, hsa-miR-215-5p, hsa-miR-218-5p, hsa-miR-223-5p, hsa-miR-2681-5p, hsa-miR-27a-3p, hsa-miR-27b-3p, hsa-miR-297, hsa-miR-3180-5p, hsa-miR-335-5p, hsa-miR-3692-3p, hsa-miR-377-3p,
hsa-miR-3924, hsa-miR-3940-3p, hsa-miR-3973, hsa-miR-423-3p, hsa-miR-4258, hsa-miR-4432, hsa-miR-4501, hsa-miR-466, hsa-miR-4666a-5p, hsa-miR-4667-3p, hsa-miR-4722-3p, hsa-miR-4724-3p, hsa-miR-4734, hsa-miR-4769-3p, hsa-miR-4787-3p, hsa-miR-486-3p, hsa-miR-488-5p, hsa-miR-489-3p, hsa-miR-5011-5p, hsa-miR-520a-5p, hsa-miR-520g-3p, hsa-miR-520h, hsa-miR-525-5p, hsa-miR-548u, hsa-miR-5589-3p,
hsa-miR-567, hsa-miR-574-3p, hsa-miR-574-5p, hsa-miR-596, hsa-miR-6507-3p, hsa-miR-660-3p, hsa-miR-670-5p, hsa-miR-6727-3p, hsa-miR-6747-3p, hsa-miR-675-3p, hsa-miR-6782-3p, hsa-miR-6817-5p, hsa-miR-6867-5p, hsa-miR-7106-5p, hsa-miR-7161-5p, hsa-miR-7702, hsa-miR-8070, hsa-miR-877-5p, hsa-miR-888-5p
